Organism: Homo sapiens
Source: Harmonizome dataset HMDB Metabolites of Enzymes
Set type: metabolite
Association: protein-metabolite associations by manual literature curation
Measurement: association by literature curation

Genes (30):
- APOC2 (apolipoprotein C2)
- CEL (carboxyl ester lipase)
- CES1 (carboxylesterase 1)
- CPT1A (carnitine palmitoyltransferase 1A)
- CPT1B (carnitine palmitoyltransferase 1B)
- CPT2 (carnitine palmitoyltransferase 2)
- DGAT1 (diacylglycerol O-acyltransferase 1)
- DGAT2 (diacylglycerol O-acyltransferase 2)
- GPAT3 (glycerol-3-phosphate acyltransferase 3)
- LIPA (lipase A, lysosomal acid type)
- LIPC (lipase C, hepatic type)
- LIPE (lipase E, hormone sensitive type)
- LIPF (lipase F, gastric type)
- LIPG (lipase G, endothelial type)
- LPL (lipoprotein lipase)
- MGLL (monoglyceride lipase)
- MOGAT1 (monoacylglycerol O-acyltransferase 1)
- MOGAT2 (monoacylglycerol O-acyltransferase 2)
- MOGAT3 (monoacylglycerol O-acyltransferase 3)
- MTTP (microsomal triglyceride transfer protein)
- P4HB (prolyl 4-hydroxylase subunit beta)
- PLB1 (phospholipase B1)
- PLIN4 (perilipin 4)
- PNLIP (pancreatic lipase)
- PNLIPRP1 (pancreatic lipase related protein 1)
- PNLIPRP2 (pancreatic lipase related protein 2 (gene/pseudogene))
- PNLIPRP3 (pancreatic lipase related protein 3)
- PNPLA2 (patatin like domain 2, triacylglycerol lipase)
- PNPLA3 (patatin like domain 3, 1-acylglycerol-3-phosphate O-acyltransferase)
- PNPLA4 (patatin like domain 4, phospholipase and triacylglycerol lipase)

Set: TG(16:0/16:1(9Z)/20:4(5Z,8Z,11Z,14Z))[iso6]
Link: http://www.hmdb.ca/metabolites/HMDB05380
